Organism: Mus musculus
Source: miEAA, miRWalk Pathways mature

microRNAs (74):
- mmu-miR-148a-3p
- mmu-miR-425-5p
- mmu-miR-34a-5p
- mmu-miR-146a-5p
- mmu-miR-149-5p
- mmu-miR-18a-5p
- mmu-miR-23b-3p
- mmu-miR-148b-3p
- mmu-miR-297a-5p
- mmu-miR-24-3p
- mmu-miR-206-3p
- mmu-miR-107-3p
- mmu-miR-103-3p
- mmu-miR-486a-5p
- mmu-miR-17-5p
- mmu-miR-200c-3p
- mmu-miR-181b-5p
- mmu-mir-137
- mmu-miR-93-5p
- mmu-miR-223-3p
- mmu-miR-9-5p
- mmu-miR-34c-5p
- mmu-miR-16-5p
- mmu-miR-139-5p
- mmu-miR-101a-3p
- mmu-miR-31-5p
- mmu-miR-34b-5p
- mmu-miR-122-5p
- mmu-miR-125b-5p
- mmu-miR-124-3p
- mmu-mir-483
- mmu-miR-29b-3p
- mmu-miR-133a-3p
- mmu-miR-106b-5p
- mmu-miR-200b-3p
- mmu-miR-26a-5p
- mmu-miR-29a-3p
- mmu-miR-451a
- mmu-miR-29c-3p
- mmu-let-7c-5p
- mmu-miR-181a-5p
- mmu-miR-541-5p
- mmu-miR-136-5p
- mmu-miR-30a-5p
- mmu-miR-20a-5p
- mmu-miR-27b-3p
- mmu-miR-190a-5p
- mmu-miR-483-5p
- mmu-miR-106a-5p
- mmu-miR-21a-5p
- mmu-mir-29a
- mmu-miR-152-3p
- mmu-miR-19b-3p
- mmu-miR-30e-5p
- mmu-miR-155-5p
- mmu-miR-1a-3p
- mmu-let-7b-5p
- mmu-miR-340-5p
- mmu-miR-375-3p
- mmu-miR-758-3p
- mmu-miR-143-3p
- mmu-miR-301b-3p
- mmu-miR-449a-5p
- mmu-miR-141-3p
- mmu-miR-362-5p
- mmu-miR-126a-3p
- mmu-miR-140-5p
- mmu-miR-466h-5p
- mmu-miR-324-3p
- mmu-miR-134-5p
- mmu-miR-7b-5p
- mmu-miR-15a-5p
- mmu-miR-709
- mmu-miR-455-3p

microRNA set: WP572 EGFR1 Signaling Pathway
